Organism: Danio rerio
Source: FishEnrichr library GO Biological Process GeneRIF Predicted zscore
Set type: genes predicted for the term from their co-expression with genes already linked to it

Genes (98):
- actc2 (actin, alpha, cardiac muscle 2)
- actn2b (actinin, alpha 2b)
- ajuba (ajuba LIM protein)
- akt2 (AKT serine/threonine kinase 2)
- amotl2a (angiomotin like 2a)
- bmp10 (bone morphogenetic protein 10)
- boc (BOC cell adhesion associated, oncogene regulated)
- cav1 (caveolin 1)
- cav3 (caveolin 3)
- cdh2 (cadherin 2, type 1, N-cadherin (neuronal))
- cdon (cell adhesion associated, oncogene regulated)
- cemip2 (cell migration inducing hyaluronidase 2)
- chrnd (cholinergic receptor nicotinic delta subunit)
- col18a1a (collagen type XVIII alpha 1 chain a)
- col2a1b (collagen, type II, alpha 1b)
- col4a5 (collagen type IV alpha 5 chain)
- col4a6 (collagen, type IV, alpha 6)
- creb3l2 (cAMP responsive element binding protein 3 like 2)
- dtnba (dystrobrevin, beta a)
- dusp6 (dual specificity phosphatase 6)
- ephb4a (eph receptor B4a)
- ephb4b (eph receptor B4b)
- fbn3 (fibrillin 3)
- fermt2 (FERM domain containing kindlin 2)
- fgf3 (fibroblast growth factor 3)
- fgfr2 (fibroblast growth factor receptor 2)
- foxc1b (forkhead box C1b)
- frem1b (Fras1 related extracellular matrix 1b)
- fzd2 (frizzled class receptor 2)
- gas6 (growth arrest specific 6)
- gata5 (GATA binding protein 5)
- gata6 (GATA binding protein 6)
- gpc4 (glypican 4)
- hmcn2 (hemicentin 2)
- hspb11 (heat shock protein, alpha-crystallin-related, b11)
- hspg2 (heparan sulfate proteoglycan 2)
- igf2bp1 (insulin like growth factor 2 mRNA binding protein 1)
- inppl1a (inositol polyphosphate phosphatase like 1a)
- ism1 (isthmin 1)
- itga5 (integrin subunit alpha 5)
- itgb1a (integrin subunit beta 1a)
- jam3b (junctional adhesion molecule 3b)
- kcnh6a (potassium voltage-gated channel subfamily H member 6a)
- krt8 (keratin 8)
- lamb1a (laminin subunit beta 1a)
- ldb3a (LIM domain binding 3a)
- lrrc39 (leucine rich repeat containing 39)
- macf1a (microtubule actin crosslinking factor 1a)
- mcamb (melanoma cell adhesion molecule b)
- mef2ca (myocyte enhancer factor 2ca)
- meis1b (Meis homeobox 1 b)
- mical2a (microtubule associated monooxygenase, calponin and LIM domain containing 2a)
- mmp15b (matrix metallopeptidase 15b)
- msrb3 (methionine sulfoxide reductase B3)
- mustn1b (musculoskeletal, embryonic nuclear protein 1b)
- myh10 (myosin, heavy chain 10, non-muscle)
- myo18aa (myosin XVIIIAa)
- myo18ab (myosin XVIIIA b)
- myo1cb (myosin Ic, paralog b)
- nkx2-5 (NK2 homeobox 5)
- notch1b (notch receptor 1b)
- notch3 (notch receptor 3)
- nppa (natriuretic peptide A)
- nppb (natriuretic peptide B)
- pard6gb (par-6 family cell polarity regulator gamma b)
- pdgfra (platelet-derived growth factor receptor, alpha polypeptide)
- pdlim7 (PDZ and LIM domain 7)
- plod1a (procollagen-lysine, 2-oxoglutarate 5-dioxygenase 1a)
- plxnb2a.1 (plexin b2a, tandem duplicate 1)
- popdc1 (popeye domain cAMP effector 1)
- popdc2 (popeye domain cAMP effector 2)
- ppp2r3a (protein phosphatase 2, regulatory subunit B'', alpha)
- rnf207b (ring finger protein 207b)
- rock2a (rho-associated, coiled-coil containing protein kinase 2a)
- slit3 (slit homolog 3 (Drosophila))
- smad1 (SMAD family member 1)
- smo (smoothened, frizzled class receptor)
- smyd1b (SET and MYND domain containing 1b)
- smyhc1 (slow myosin heavy chain 1)
- sox9a (SRY-box transcription factor 9a)
- spry4 (sprouty homolog 4 (Drosophila))
- stac3 (SH3 and cysteine rich domain 3)
- tbx20 (T-box transcription factor 20)
- tfap2a (transcription factor AP-2 alpha)
- tgfb2 (transforming growth factor, beta 2)
- tgfb3 (transforming growth factor, beta 3)
- tnnt2a (troponin T type 2a (cardiac))
- tp53bp2a (tumor protein p53 binding protein, 2a)
- tpm4a (tropomyosin 4a)
- trim63a (tripartite motif containing 63a)
- unc45b (unc-45 myosin chaperone B)
- vclb (vinculin b)
- vdac2 (voltage-dependent anion channel 2)
- wls (Wnt ligand secretion mediator)
- wnt5b (wingless-type MMTV integration site family, member 5b)
- yap1 (Yes1 associated transcriptional regulator)
- ybx1 (Y box binding protein 1)
- zeb1b (zinc finger E-box binding homeobox 1b)

Set: cardiac muscle cell development (GO:0055013)
